SLC7A2 (Homo sapiens): relations recorded in curated interaction databases

SLC7A2 interacts with ANKRD22 (BioGRID) [PMID 33961781]; AQP3 (BioGRID) [PMID 33961781]; ARF6 (BioGRID) [PMID 34079125]; ATP6V0E1 (IntAct/BioGRID) [PMID 28514442, 33961781]; AVPR2 (BioGRID) [PMID 33961781]; B3GAT1 (BioGRID) [PMID 34079125]; C11orf52 (BioGRID) [PMID 34079125]; C11orf87 (BioGRID) [PMID 33961781]; C19orf38 (BioGRID) [PMID 33961781]; C3AR1 (IntAct/BioGRID) [PMID 28514442, 33961781]; C5AR1 (BioGRID) [PMID 33961781]; C5AR2 (IntAct/BioGRID) [PMID 28514442, 33961781]; CACNG1 (BioGRID) [PMID 33961781]; CACNG6 (BioGRID) [PMID 33961781]; CAV1 (BioGRID) [PMID 34079125]; CD40 (BioGRID) [PMID 33961781]; CD81 (IntAct) [PMID 32900848]; CD83 (IntAct/BioGRID) [PMID 28514442, 33961781]; CDC42 (BioGRID) [PMID 31871319]; CFTR (IntAct) [PMID 36012204]; CMTM5 (BioGRID) [PMID 33961781]; CXCR4 (BioGRID) [PMID 33961781]; CYP2C18 (IntAct/BioGRID) [PMID 26186194, 28514442, 33961781]; DIRAS3 (BioGRID) [PMID 34079125]; DLK2 (IntAct/BioGRID) [PMID 28514442, 33961781].
SLC7A2 interacts with FPR1 (BioGRID) [PMID 33961781]; FPR2 (IntAct/BioGRID) [PMID 28514442, 33961781]; GABRE (IntAct/BioGRID) [PMID 26186194, 28514442, 33961781]; GJA8 (BioGRID) [PMID 33961781]; GJD3 (BioGRID) [PMID 34079125]; GPR12 (BioGRID) [PMID 33961781]; GPR17 (BioGRID) [PMID 33961781]; GPR182 (BioGRID) [PMID 33961781]; HCST (BioGRID) [PMID 33961781]; HNF4A (BIND) [PMID 14988562]; KCNJ2 (IntAct) [PMID 32541000]; KCNK3 (IntAct) [PMID 36012204]; KRAS (IntAct/BioGRID) [PMID 30194290, 30639242, 34079125]; LAMP1 (BioGRID) [PMID 34079125]; LAMP2 (BioGRID) [PMID 34079125]; LAMP3 (BioGRID) [PMID 34079125]; LAMTOR1 (BioGRID) [PMID 34079125]; LGALS3 (IntAct/BioGRID) [PMID 26186194, 28514442, 33961781]; LGALS9 (BioGRID) [PMID 33961781]; LGALS9B (BioGRID) [PMID 33961781]; LYN (BioGRID) [PMID 34079125]; MARCKS (BioGRID) [PMID 34079125]; MFSD4A (IntAct/BioGRID) [PMID 28514442, 33961781]; NAT8B (BioGRID) [PMID 33961781]; NIPAL1 (BioGRID) [PMID 33961781].
SLC7A2 interacts with NRAS (IntAct/BioGRID) [PMID 30194290, 30639242]; NT5E (IntAct/BioGRID) [PMID 26186194, 28514442, 33961781]; NTRK1 (IntAct/BioGRID) [PMID 35384245]; OCLN (BioGRID) [PMID 34079125]; OPALIN (BioGRID) [PMID 33961781]; PCNA (IntAct) [PMID 26030842]; PTGIR (IntAct/BioGRID) [PMID 28514442]; RAB11A (BioGRID) [PMID 34079125]; RAB2A (BioGRID) [PMID 34079125]; RAB35 (BioGRID) [PMID 34079125]; RAB3B (BioGRID) [PMID 34079125]; RAB4A (BioGRID) [PMID 34079125]; RAB5A (BioGRID) [PMID 34079125]; RAB5C (BioGRID) [PMID 34079125]; RAB7A (BioGRID) [PMID 34432599]; RAC1 (BioGRID) [PMID 31871319]; RAC2 (BioGRID) [PMID 31871319]; RAC3 (BioGRID) [PMID 31871319]; RHOA (BioGRID) [PMID 31871319]; RHOB (BioGRID) [PMID 31871319, 34079125]; RHOC (BioGRID) [PMID 31871319]; RHOD (BioGRID) [PMID 31871319]; RHOF (BioGRID) [PMID 31871319]; RHOG (BioGRID) [PMID 31871319]; RHOH (BioGRID) [PMID 31871319].
SLC7A2 interacts with RHOJ (BioGRID) [PMID 31871319]; RHOQ (BioGRID) [PMID 31871319]; RHOU (BioGRID) [PMID 31871319]; RND2 (BioGRID) [PMID 31871319]; RNF128 (BioGRID) [PMID 32614325]; RTP2 (BioGRID) [PMID 33961781]; SEC62 (BioGRID) [PMID 34079125]; SLC22A4 (BioGRID) [PMID 33961781]; SMARCB1 (IntAct/BioGRID) [PMID 34591612]; STX4 (BioGRID) [PMID 34079125]; STX6 (BioGRID) [PMID 34079125]; STX7 (BioGRID) [PMID 34079125]; TGOLN2 (IntAct/BioGRID) [PMID 29568061]; TMEM17 (IntAct/BioGRID) [PMID 26638075]; TMEM171 (BioGRID) [PMID 26186194]; TMPRSS11B (IntAct/BioGRID) [PMID 28514442]; TPST2 (BioGRID) [PMID 33961781]; TSPAN10 (BioGRID) [PMID 33961781]; TSPAN15 (BioGRID) [PMID 33961781]; TSPAN31 (BioGRID) [PMID 33961781]; TSPAN5 (IntAct/BioGRID) [PMID 26186194, 28514442, 33961781]; UPK1A (IntAct/BioGRID) [PMID 28514442]; VAPB (IntAct/BioGRID) [PMID 26186194, 28514442, 33961781]; VIPR1 (IntAct/BioGRID) [PMID 28514442, 33961781]; VSIG4 (IntAct/BioGRID) [PMID 26186194, 28514442].
SLC7A2 interacts with YIPF3 (IntAct/BioGRID) [PMID 28514442, 33961781]; ZFPL1 (BioGRID) [PMID 34079125]; ZFYVE27 (IntAct/BioGRID) [PMID 28514442, 33961781].